Organism: Saccharomyces cerevisiae S288C
Source: Gene Ontology annotations
Aspect: cellular component
Evidence codes: IBA biological aspect of ancestor; IDA direct assay

Genes annotated directly (2):
- CDC4: part of, IDA PMID:11080155
- MET30: part of, IDA PMID:10637232; IBA

GO term: nuclear SCF ubiquitin ligase complex
A ubiquitin ligase complex, located in the nucleus, in which a cullin from the Cul1 subfamily and a RING domain protein form the catalytic core; substrate specificity is conferred by a Skp1 adaptor and an F-box protein. SCF complexes are involved in targeting proteins for degradation by the proteasome. The best characterized complexes are those from yeast and mammals (with core subunits named Cdc53/Cul1, Rbx1/Hrt1/Roc1).
Identifier: GO:0043224
Synonyms: nuclear cullin complex; nuclear SCF complex; nuclear Skp1/Cul1/F-box protein complex
Parent terms: is a nuclear ubiquitin ligase complex; is a SCF ubiquitin ligase complex
